# 18413723-Table1

Organism: Homo sapiens
Source: Harmonizome dataset GeneSigDB Published Gene Signatures
Set type: PubMedID
Association: gene-PubMedID associations by PubMedID of publication reporting gene signature
Measurement: association by data aggregation

Genes (28):
- SLC4A4 (solute carrier family 4 member 4)
- SFRP4 (secreted frizzled related protein 4)
- HOXB2 (homeobox B2)
- DEPP1 (DEPP autophagy regulator 1)
- TRIM6 (tripartite motif containing 6)
- DKK4 (dickkopf Wnt signaling pathway inhibitor 4)
- GNG2 (G protein subunit gamma 2)
- SPARC (secreted protein acidic and cysteine rich)
- ZNF550 (zinc finger protein 550)
- PANK3 (pantothenate kinase 3)
- LIPG (lipase G, endothelial type)
- CPEB2 (cytoplasmic polyadenylation element binding protein 2)
- SLC40A1 (solute carrier family 40 member 1)
- RTN1 (reticulon 1)
- CCN1 (cellular communication network factor 1)
- APOBEC3G (apolipoprotein B mRNA editing enzyme catalytic subunit 3G)
- NANOS1 (nanos C2HC-type zinc finger 1)
- DHRS2 (dehydrogenase/reductase 2)
- LHFPL6 (LHFPL tetraspan subfamily member 6)
- GBP3 (guanylate binding protein 3)
- TM4SF1 (transmembrane 4 L six family member 1)
- PELI2 (pellino E3 ubiquitin protein ligase family member 2)
- SERPINA1 (serpin family A member 1)
- SERTAD4 (SERTA domain containing 4)
- KRTAP2-4 (keratin associated protein 2-4)
- RASGRP1 (RAS guanyl releasing protein 1)
- VIM (vimentin)
- CXCR4 (C-X-C motif chemokine receptor 4)

Study: PMID:18413723
Link: http://genesigdb.org/genesigdb/signaturedetail.jsp?signatureId=18413723-Table1
